Organism: Saccharomyces cerevisiae S288C
Source: Saccharomyces Genome Database phenotype annotations

Genes whose perturbation gives this phenotype (5):
- BIO1: null, classical genetics PMID:18073433
- BIO2: null, classical genetics PMID:10525840
- BIO3 (adenosylmethionine-8-amino-7-oxononanoate transaminase): null, classical genetics PMID:18073433
- BIO6: null, classical genetics PMID:16269718; null, classical genetics PMID:18073433
- PET8 (Pet8p): null, classical genetics PMID:14609944

Phenotype: auxotrophy (biotin)
Parent terms: is a auxotrophy
